Disease: cataract 23
Species: Homo sapiens
Database: Alliance of Genome Resources disease annotations
Description: A cataract that has material basis in heterozygous mutation in the crystallin beta-A4 gene (CRYBA4) on chromosome 22q12.
Identifier: DOID:0110271
Synonyms: cataract 23, multiple types; cataract 23, multiple types, with or without microcornea; CTRCT23; lamellar cataract 23
Parent terms: is a cataract
Evidence codes: IAGP association of genotype and phenotype

Associated genes (1):
- CRYBA4 (crystallin beta A4): implicated, IAGP
